Organism: Sus scrofa
Source: TISSUES (Jensen lab), experiments channel; confidence from 1 to 5 (part 4 of 5)
Aspect: BrendaTissueOBO

Genes annotated directly: confidence 1, Aarhus; Array | confidence 2, FAANG, continued:
- RILPL1 (Rab interacting lysosomal protein like 1)
- RNF2 (ring finger protein 2)
- RNF5 (ring finger protein 5)
- RPP21 (ribonuclease P/MRP subunit p21)
- SDF2 (stromal cell derived factor 2)
- SERTAD3 (SERTA domain containing 3)
- SH3BP2 (SH3 domain binding protein 2)
- SKAP1 (src kinase associated phosphoprotein 1)
- SLA2 (Src like adaptor 2)
- SLC25A11 (solute carrier family 25 member 11)
- SLC25A17 (solute carrier family 25 member 17)
- SNRPA (small nuclear ribonucleoprotein polypeptide A)
- SQOR (sulfide quinone oxidoreductase)
- SRP9 (signal recognition particle 9)
- SS18L2 (SS18 like 2)
- STAP1 (signal transducing adaptor family member 1)
- TANGO2 (transport and golgi organization 2 homolog)
- TESK1 (testis associated actin remodelling kinase 1)
- TESK2 (testis associated actin remodelling kinase 2)
- TMEM115 (transmembrane protein 115)
- TMEM141 (transmembrane protein 141)
- TTC1 (tetratricopeptide repeat domain 1)
- TUBG2 (tubulin gamma 2)
- TXN2 (thioredoxin 2)
- TXNRD1 (thioredoxin reductase 1)
- UBE2D4 (ubiquitin conjugating enzyme E2 D4)
- UBLCP1 (ubiquitin like domain containing CTD phosphatase 1)
- UCHL3 (ubiquitin C-terminal hydrolase L3)
- UFD1 (ubiquitin recognition factor in ER associated degradation 1)
- USP10 (ubiquitin specific peptidase 10)
- UTP11 (UTP11 small subunit processome component)
- VAV3 (vav guanine nucleotide exchange factor 3)
- VCF1 (VCP nuclear cofactor family member 1)
- WSB2 (WD repeat and SOCS box containing 2)
- ZC3H15 (zinc finger CCCH-type containing 15)

Genes annotated directly: confidence 2, Aarhus (25):
A0A287BMT3_PIG, ATP5PF, BEX3, BMPR1B, EIF1AX, F1RTU6_PIG, F1S2I6_PIG, F1SB89_PIG, F1SLI2_PIG, F1SRB7_PIG, FAM50A, G6PD, GDI1, GPR34, I3LH22_PIG, LOC100519366, LOC100624590, LTAP1, MPP1, PQBP1, RBM3, RSU1, SEPTIN6, SNX12, TCEAL8

Genes annotated directly: confidence 2, Array | confidence 1, FAANG (36):
ABCG2A ANG ANKRD10 ARSA CAPN2 CDK4 COL6A1 CSF1 DBNDD2 DCTN4 DDIT3 DIMT1 EIF5 ELOVL5 FIP1L1 GET4 GMFB KIF2A KLF12 LAMTOR5 NPL POLR2F RB1CC1 SDHA SERPINE1
SF3B3 SLC16A10 SLC25A35 SREBF2 SURF4 TAF1 TMEM237 TNRC6A TRIP12 ZBTB17 ZC3H7A

Genes annotated directly: confidence 1, Array (323):
RGS16, FAT3, TENM1, MTMR7, ATP6V1B2, GRIFIN, PRRX1, UTP23, C11orf52, PRIMA1, KCNC2, MIR874, LOC100623255, MIR107, MTHFD2L, COL22A1, ACE2, MIR210, CNTLN, SSTR5, HHAT, GP1BB, ARSL, PPP1R12B, STOX2,
PRR30, PHETA2, CACNG8, LOC100513889, EGFR, TPPP, ASIC1, LSMEM2, CCNT1, HCN3, MIR503, CRB2, LOC106504189, COL11A2, LOC100522225, ANOS1-2, ERI2, PAX2, A0A287BGX5_PIG, PLCE1, FOXP3, GLIS3, SLC2A12, NUDCD1, HNF4A,
RNF139, MIR181B-2, POPDC3, MATN4, LOC100153366, HPRT1, DGKH, NDEL1, NAB2, ROR1, AGER, SPAG1, LOC100152710, GHRHR, APCDD1L, PLEKHG2, ERBB4, GUCA2B, COL2A1, TRUB1, ADGRB3, ERGIC3, KCNIP2, LOC100152940, SPO11,
ADCY1, LOC100514909, SYCE2, I3LAX9_PIG, TBC1D22B, MYH1, BTD, IKZF4, KCNMA1, CSRNP3, OSCAR, UNC119, ADAMTS20, LOC110259162, GIGYF1, CRHR1, ANK1, TMEM229B, TTLL10, TUBB4A, LOC100521562, PEG3, C1QL4, LOC102165849, F8A1,
PPARGC1A, SEMA5A, LOC110257159, MED12L, NGEF, IGF2BP3, INHA, TTBK1, CPLX1, RNF224, LOC100624086, LRRC20, KCTD3, MIR105-1, SHANK1, PTBP2, LRRC3C, NAV3, COL4A4, WFDC2, LOC100154182, PFAS, RLIM, PSMB9, SYNDIG1,
ICA1L, SLC4A4, SLC7A9, SPRY1, MIR1224, FGD6, SYNGAP1, GTF2IRD1, TMEM191C, XKR6, TG, ADAMTS6, ANKRD34C, ABCC10, KLF8, ADAM12, CACNG4, FILIP1L, TP23, LOC100153205, ATP1A4, LOC110258642, SCART1, MMP16, MIR1343,
DSPP, EIF1AD, LHB-2, DACT2, BRICD5, KIAA1549, ssc-miR-455-3p, SACM1L, PLIN1, LRRN4, F1RXJ8_PIG, SLC6A17, EBF3, OR13G1, FANK1, FOXN4, RAB15, TRIM9, KLHL22, CREB5, MIR383, LRTM2, DUSP18, KALRN, PIP5KL1,
PTPN14, SETBP1, POPDC2, CELSR1, MIR342, GPR52, LOC100524431, NRSN2, RASGEF1A, IL17F, ST8SIA1, TMEFF2, PCK1, MIR195, LOC110259080, SNORC, A0A287B5Q2_PIG, LOC100515534, ANK2, MAD2L1BP, FIGN, LSM1, FGF23, ASPNAT, CITED1,
CSMD1, MIR935, NHS, CDKL5, ssc-miR-769-3p, FRAS1, NFASC, TMC7, RNF41, PTPN3, TM4SF20, MEGF6, HIF1AN, LOC100154128, GAP43, LRRC47, GALR3, NIPAL1, ERMAP, LOC100153468, ZNRF3, PABPC1L, SLC2A4, OPHN1, H2AW,
AFG1L, MIR370, DOC2A, ZNF831, LRRIQ4, ERFE, TRARG1, ADAMTS13, MIR181A-1, POPDC1, ssc-miR-30a-5p, GRIN2C, LOC100524855, ssc-miR-296-5p, HES7, RTL1, PSMF1, APOA4, FBXO33, CAND1, PLXNB3, UNC45B, AOPEP, NTRK3, LOC100522569,
LOC100157955, EOMES, SYNPO2L, MIR182, BICC1, MIR7-2, PHEX, TMEM278, LYZL6, CUX2, F10, EN2, GRIA3, NR4A3, PCDH9, LOC100153340, CCDC39, TKTL2, PRRT3, ACVR2B, ZBTB7C, LOC102164547, GPER1, CHGA, MIR133B,
F1RIK6_PIG, PACSIN1, PLA2G2C, NLRP12, PGLYRP1, AKAP17B, LRRC27, DIAPH3, MIR338, NOL3, EPB41L4B, LOC100157018, KCNJ2, SCAI, CYP2A19, DTL, SACK1A, CASP8AP2, DRAXIN, CYP4A24, HECTD2, NR1I2, MIR320, POLD3, MIR326,
FAM120C, DOCK11, MID1, TREM1, NOVA2, ATP2B3, VTN, LOC100154979, MIR185, GLA, UHRF2, CCDC97, TMEM255A, LHFPL4, PRM1, SNX18, VAX1, TRPS1, COX10, MIR23A, MEX3A, SYNE4, ssc-miR-199b-5p

Genes annotated directly: confidence 2, Aarhus; Array | confidence 1, FAANG (72):
- ACP2 (acid phosphatase 2, lysosomal)
- AGTR1 (angiotensin II receptor type 1)
- AKAP13 (A-kinase anchoring protein 13)
- ANO6 (anoctamin 6)
- ANTXR1 (ANTXR cell adhesion molecule 1)
- ANTXR2 (ANTXR cell adhesion molecule 2)
- ARHGAP5 (Rho GTPase activating protein 5)
- ARNT (aryl hydrocarbon receptor nuclear translocator)
- BHLHE40 (basic helix-loop-helix family member e40)
- BUB3 (BUB3 mitotic checkpoint protein)
- CCND2 (cyclin D2)
- CD1D (CD1d molecule)
- COL1A2 (collagen type I alpha 2 chain)
- COL6A2 (collagen type VI alpha 2 chain)
- CUL3 (cullin 3)
- CYTH4 (cytohesin 4)
- DNASE1L3 (deoxyribonuclease 1L3)
- DOCK10 (dedicator of cytokinesis 10)
- DOCK8 (dedicator of cytokinesis 8)
- EFR3A (EFR3 homolog A)
- ELF1 (E74 like ETS transcription factor 1)
- EXOC2 (exocyst complex component 2)
- FN1 (fibronectin 1)
- FOXK2 (forkhead box K2)
- GLG1 (golgi glycoprotein 1)
- GNA13 (G protein subunit alpha 13)
- IGFBP5 (insulin like growth factor binding protein 5)
- IL6ST (interleukin 6 cytokine family signal transducer)
- ITGA8 (integrin subunit alpha 8)
- KCNA3 (potassium voltage-gated channel subfamily A member 3)
- KDM2A (lysine demethylase 2A)
- KIF5B (kinesin family member 5B)
- KLF6 (KLF transcription factor 6)
- LOC110255360 (interferon-induced very large GTPase 1)
- LPAR1 (lysophosphatidic acid receptor 1)
- MDH2 (malate dehydrogenase 2)
- MLEC (malectin)
- NCK2 (NCK adaptor protein 2)
- NFE2L1 (NFE2 like bZIP transcription factor 1)
- NOTCH2 (notch receptor 2)
- NPTN (neuroplastin)
- OAS2 (2'-5'-oligoadenylate synthetase 2)
- PCNA (proliferating cell nuclear antigen)
- PICALM (phosphatidylinositol binding clathrin assembly protein)
- PLAC8 (placenta associated 8)
- PPM1A (protein phosphatase, Mg2+/Mn2+ dependent 1A)
- PPM1B (protein phosphatase, Mg2+/Mn2+ dependent 1B)
- PPP1R2 (protein phosphatase 1 regulatory inhibitor subunit 2)
- PRKAR2B (protein kinase cAMP-dependent type II regulatory subunit beta)
- PTPN12 (protein tyrosine phosphatase non-receptor type 12)
- RALBP1 (ralA binding protein 1)
- RGPD4 (RANBP2 like and GRIP domain containing 4)
- RHOH (ras homolog family member H)
- SEL1L (SEL1L adaptor subunit of ERAD E3 ubiquitin ligase)
- SEPTIN11 (septin 11)
- SESN3 (sestrin 3)
- SF3A1 (splicing factor 3a subunit 1)
- SP3 (Sp3 transcription factor)
- SRSF2 (serine and arginine rich splicing factor 2)
- SRSF3 (serine and arginine rich splicing factor 3)
- STMN2 (stathmin 2)
- SYNPO2 (synaptopodin 2)
- TENT5C (terminal nucleotidyltransferase 5C)
- THBS1 (thrombospondin 1)
- TM9SF3 (transmembrane 9 superfamily member 3)
- TMEM131 (transmembrane protein 131)
- TNC (tenascin C)
- TPR (translocated promoter region, nuclear basket protein)
- TXNDC15 (thioredoxin domain containing 15)
- WBP1L (WW domain binding protein 1 like)
- WDFY4 (WDFY family member 4)
- ZNRF2 (zinc and ring finger 2)

Genes annotated directly: confidence 0, FAANG (389):
SOFU1, DTWD2, CYP1B1, IQCF2, XDH, SLITRK6, NPHP1, SLC25A19, CFAP119, RND1, CCDC196, EVA1C, FAM216A, CYP4A21, ADCY3, KIAA1614, RSPH3, LOC100626048, DNAJB13, FLT4, NMT2, ZNF502, EXOC3, CPA6, TTC16,
LOC100737823, ARL9, HPN, MYBPH, CHIT1, I3LSZ9_PIG, FHAD1, CCDC162P, PRSS37, LOC100516355, SAA4, DEPDC7, ANKRD1, TNNT1, KYAT1, C5AR2, CAMK1G, DNAJC5B, A0A286ZYJ0_PIG, ZNF385D, IL22RA2, ISCA1, ATP6AP1L, CST6, LOC396905,
RPGRIP1, TUFT1, PTK2, FABP1, C12orf50, ANXA13, TMEM143, EFHC1, TRAV36DV7, ENOX1, PARPBP, GATA2, RORC, USHBP1, SPMIP8, SETD9, LOC100625180, CCDC112, ZBTB40, KLF16, ATP6V1E2, COL28A1, SEZ6L2, ACR, KRT23,
HPX, TMEM44, BCAS1, DMP1, HAPLN1, DNER, HOXD8, RABL2B, DYNC2I1, PROM1, PACRGL, AP1S3, DMAC1, CPNE4, SEMA6C, ALKAL1, ZNF10, DOK4, SPATA45, CAD, LMNTD1, ERI1, CSRP3, CLNK, FMO1,
CLVS1, BRSK1, LRRN3, PEX10, PPP4R4, SPACA1, PLEKHB1, CDH19, SEPTIN12, SYCP2, HYLS1, S100Z, ZNF713, OTUB2, SDR42E1, SH3RF3, ACTN2, ZNF521, SERPINA6, MCTP1, FLVCR2, LOC100520248, BPIFA3, BRCA2, BMPER,
P2RY11, FOXJ2, ACER1, MS4A14, C19orf71, CHMP4C, RASL12, UPF3A, SLC4A11, LOC100626731, LOC100621389-4, SRP14, LOC100624806, GRIA4, SGCG, VNN1, KIRREL3, DSCAML1, ENSSSCP00000017960, SEL1L3, FAM167B, NT5M, PPM1H, MAL, HES2,
CYSLTR2, C5orf49, CEND1, MEAK7, ZCWPW1, FMO5, TEX44, PEX11G, SYCE3, LOC100049687, LOC110256581, MRPL51, HEBP2, FAM169B, ABCD4, VPS50, DPRX, ANKLE1, MTMR11, ODF1, PIH1D2, HESX1, LRRC61, SLC25A23, TPK1,
PTGDR2, RND2, ZPBP, FAM209B, RHOD, MMP9, PEBP4, LOC100622849, CHI3L2, NRG4, GARIN1A, ERCC2, STX1B, SELP, MYOT, LOC100519314, ZBED8L, SNCA, GPX7, PTX3, ANKRD35, AKAP3, NGRN, MEF2B, SERPINA1,
ROPN1L, BCL2L15, CBY2, A0A287AWH9_PIG, PHOSPHO2, MSTO1, ERICH2, PIGS, MYBPC2, CASQ1, CHL1, KCNT1, CCDC70, CYP2R1, HS3ST1, DAGLB, MYOZ1, CEP57L1, RAB42, AVIL, TMOD4, ADGRG3, C1orf56, VNN2, DNAJB8,
IFT56, PLEKHH1, LOC100627632, A0A287A7T3_PIG, ZNF791, SPATA6L, PAK4, USP53, ANKRD2, LOC100525227, LOC100525452, FRS3, ZSCAN4, GIPC2, CCL25, N4BP2L2, SPHK2, DOK6, TAC1, MKS1, CPM, STYXL1, PLB1, GCK, NAALAD2,
TRIM36, LOC100154127, MYL3, LOC100738931, LOC100620512, A0A287A9U6_PIG, ZFAND1, ID3, CENPL, C3orf67, LOC100627241, CFAP97D1, MMP17, C9orf116, HTRA2, IQCF3, LOC102161330, TEX38, CCDC136, RAB38, KANSL1L, CCDC18, CUEDC1, QPCT, LOC106505010,
LEPR, ROPN1, BAIAP2L1, CDK15, GARIN2, ARL13B, RAD51C, LOC100520903, IL1B, CIMIP4, IQCF1, LIPC, ADSS1, ZBTB34, SLC36A4, CD300LB, EVA1A, MSANTD3-TMEFF1, LOC100739561, TMCO5A, FANCL, KLF15, TSACC, CCDC171, SAMD13,
DOP1B, DYNC1H1, HORMAD1, MFAP5, DLG2, CARNS1, CALR3, NGF, PLPPR2, STXBP6, PHF7, ENTPD3, SNCAIP, F2RL1, GALNTL5, CCDC81, CCDC159, CCDC110, H1-7, DRC2, ADH1C, TEX47, SFRP5, CACNB4, CCIN,
KCNK1, C5orf58, MEIG1, ICA1, MCM5, XKR8, SCRG1, TSGA10, FBXW9, SPMIP7, REM2, HSPA12B, WDR17, ALDH1A2, CCR4, UPK3A, CABYR, TXNDC16, LOC100517285, LECT2, SMIM24, DKK1, TEX36, PATJ, CACNB1,
LOC100623639, LOC100516119, PLLP, STX3, FKBPL, LOC100154423, CEP152, STAC3, KIAA0825, PROCA1, LOC100524713, SPATA19, SLC37A3, CDH1, EDN1, C9orf135, TFB2M, KLHL41, DNAJC12, GRB14, FAM81B, PTPRO, CABP4, INSL3, SRGAP3,
TNK1, IRGC, TSSK2, LYPD4, RAPGEF3, ACKR4, F1S987_PIG, LOC100157017, TUBD1, SLC20A2, GCDH, ZSCAN2, SPP1, CA3

Genes annotated directly: confidence 0, Aarhus | confidence 1, FAANG (203):
SAMD3, EPHX3, LOC100621389-2, MDP1, TRMT11, GPATCH11, KLHDC8B, OTUD7B, FASTKD1, RAB39A, HAUS5, DUSP14, SMPDL3B, NUMBL, POC5, QTRT1, NADK2, VWA5A, C15orf41, CFAP96, IL2RA, PPOX, ANKRD13D, THAP2, LOC100521069,
ZNF576, ZNF575, CPAP, COL16A1, CENPQ, TPCN2, ECSCR, ME1, CABP5, GSAP, HOGA1, IFT27, MUS81, SAMTOR, MMRN2, DEFB1, ST6GALNAC3, BBS7, DNAL4, GCNT4, ART3, MAP3K10, ALDH3B1, CCDC122, CEBPB,
TRIP10, CNTROB, FAM161A, TCAIM, ZNF524, PGBD5, BBS2, C19orf47, LCN2, CEP70, C19orf38, ZNF25, LGI4, UBE3D, HIPK2, CDC14B, RNF39, COL5A3, SMYD3, ZNF114, EARS2, RARG, MACROD2, RBFA, ATP6V1G3,
ZNF133, SEMA6A, IDNK, LY49, MMRN1, TNXB, S100A9, SMIM8, F1RMA5_PIG, SAAL1, NFIL3, POLR3G, TECTA, LOC102165642, LONP1, UBIAD1, ZNF383, APTX, TNNC1, PEX12, LRRC4C, HDDC2, LOC100517502, BMAL1, IFT22,
OSBPL7, AP5B1, ARSK, MTHFD1L, PLEKHG6, ACRBP, FRMD3, RUSC1, NDUFAF5, HEMK2, SMOX, MIER2, TNFSF9, MSH6, FLYWCH2, CCDC150, KATNBL1, RNF220, MPST, CABLES2, LOC100626247, SORD, ZNF205, GEM, S100A8,
GABARAPL1, ZNF692, WWC2, ACAP3, CERCAM, WARS2, CSAD, DRC8, SRFBP1, RAD9A, ZNF197, NUDT14, P4HTM, LOC100737821, TMEM178A, HAUS3, NAPSA, TSTD3, LIN9, APOC3, GCFC2, SLC16A3, ATG4D, BCL2L12, SERPINB10,
PBLD, PDCD2L, B3GALT4, PROSER2, SH2D2A, PPP1R36, PTER, FAM124A, LRRC51, THAP6, AVL9, SIRAL1, ZNF180, IFT38, MACROD1, POMC, PAXIP1, ZNF527, C9orf64, SERGEF, MIIP, ZNF317, KRI1, AACS, RMDN3,
TP73, DUSP19, SOX7, LOC100517161, FAM227B, LOC100620992, GBP1, I3LTW5_PIG, IZUMO4, MOCS1, CTSL, NOS3, MLLT11, P4HA2, EPB41L4A, C9orf85, RNF227, TIGD7, ADGRE1, MYL2, NAALADL1, ZNF341, FBXL7, CFAP126, SLF1,
MORN2, MND1, IQCC

Genes annotated directly: confidence 1, Aarhus; Array (99):
MSI2, KDM6A, ABTB3, UBE2A, TAB3, MOSPD2, IMP4, OFD1, IL17D, AIFM1, TXLNG, AMOT, METTL16, RAP2C, UPF3B, PDE1B, SLC9A6, CD40LG, PRPS1, WDR13, GNL3L, CAPZA2, ZDHHC9, GRIPAP1, CHRDL1,
MBTPS2, NFKB1, UPRT, EXO5, LAS1L, DLC1, BCOR, MOSPD1, PRND, MED14, FAM199X, KDM5C, SLC25A43, AP1S2, GON4L, SLC10A3, SULF1, ZNF280C, PIGA, TSPYL2, PHKA2, LOC110258620, STK26, PDK3, SRPX,
NSDHL, EIF1AY, RUMY1, ZNF674, ZFP92, IRAK1, FAXC, INTS6L, CENPI, P2RY10, MTM1, LOC100624329, PI15, ACOT9, POC1B, PSMD10, CASK, TCEANC, NUDT7, HCCS, RPS6KA3, GK, ADRA2A, RAB9A, ELF4,
SH2D1A, MTMR1, ZBTB33, XPNPEP2, NALF2, PCSK1N, BCLAF3, XK, CD99L2, SLC9A7, PIR, VAMP1, CHM, CTPS2, FOXO4, UGCG, KLHDC10, TFE3, LOC110257935, ARMCX2, CLIC2, ATP7A, VMA21, PHF8

Genes annotated directly: confidence 1, Aarhus | confidence 0, Array; FAANG (138):
ACAD10 ACKR2 ADCY6 ADCY9 ADHFE1 ADPRH ANKH ARHGAP23 ATP1B2 AXIN2 B3GALT2 BAG2 BAG4 BCL7A BUB1B C12orf65 C1GALT1 C5orf22 CCDC126 CCDC80 CDC20 CENPF CERS6 CGRRF1 CLIP2
CNST COL26A1 COMMD6 CRISPLD2 CRY1 CYB561D1 DAP3 DCAF10 DDX51 DHRS9 DIPK2A DMTN DPH1 DPY19L4 DTX1 E2F1 EFNA5 EMC9 EPHX2 EVI5 F1SF13_PIG FAM217B FBXL6 FBXO17 FBXO6
FCRL6 FGF2 FNBP1L GAR1 GCC1 GEMIN2 GUCY1A2 HEYL IL21R INKA2 JMY JPH2 KCTD7 KIF22 KIFC3 LAMB1 LIG4 LOC102164650 LSAMP LTV1 MAD2L2 MAP3K20 MRAP2 MTERF1 MYO1B
NLRC3 NRDE2 NUDT6 OGG1 OGN PBK PDGFRL PDRG1 PEX6 PHC1 PHYKPL PIGZ PIP4K2C PLPP6 PLPP7 PMEPA1 PNP POLD1 PPP1R3C PPP1R3D PRDM16 PRIMPOL PTCH1 PTGFRN PUS3
RNF20 RSAD2 RTN4RL1 SEC22C SEMA3B SGSM3 SH3TC1 SHCBP1 SIPA1L2 SLC24A3 SLC35E2 SNX33 SOCS7 SPNS3 SPON1 SYNE3 TBC1D16 TCHP TF-2 TGFB2 TGS1 TIMELESS TIMM29 TPPP3 USP18
USP28 WDR6 WRAP73 ZNF250 ZNF274 ZNF45 ZNF622 ZNF646 ZNF671 ZNF689 ZNF703 ZNF777 ZNF79

Genes annotated directly: confidence 0, Array | confidence 1, FAANG (82):
- ABHD10 (abhydrolase domain containing 10, depalmitoylase)
- AHSP (alpha hemoglobin stabilizing protein)
- AK2 (adenylate kinase 2)
- ALKBH1 (alkB homolog 1, histone H2A dioxygenase)
- AP1S1 (adaptor related protein complex 1 subunit sigma 1)
- ARHGEF40 (Rho guanine nucleotide exchange factor 40)
- BORCS5 (BLOC-1 related complex subunit 5)
- CCDC137 (coiled-coil domain containing 137)
- CENPP (centromere protein P)
- CHCHD5 (coiled-coil-helix-coiled-coil-helix domain containing 5)
- CISD3 (CDGSH iron sulfur domain 3)
- CMTR2 (cap methyltransferase 2)
- CNOT10 (CCR4-NOT transcription complex subunit 10)
- COMTD1 (catechol-O-methyltransferase domain containing 1)
- CRTC3 (CREB regulated transcription coactivator 3)
- DDX23 (DEAD-box helicase 23)
- DMAP1 (DNA methyltransferase 1 associated protein 1)
- ENOSF1 (enolase superfamily member 1)
- ERICH1 (glutamate rich 1)
- F1RWE6_PIG
- FBXO25 (F-box protein 25)
- GZMM (granzyme M)
- HIRIP3 (HIRA interacting protein 3)
- HNRNPLL (heterogeneous nuclear ribonucleoprotein L like)
- HSD11B1 (hydroxysteroid 11-beta dehydrogenase 1)
- IMPA1 (inositol monophosphatase 1)
- INO80E (INO80 complex subunit E)
- INPP5J (inositol polyphosphate-5-phosphatase J)
- ISM1 (isthmin 1)
- KIF3B (kinesin family member 3B)
- LANCL1 (LanC like glutathione S-transferase 1)
- LOC100620339 (colony stimulating factor 2 receptor subunit alpha)
- LOC110258087 (endoplasmic reticulum mannosyl-oligosaccharide 1,2-alpha-mannosidase)
- MACO1 (macoilin 1)
- MARK4 (microtubule affinity regulating kinase 4)
- METTL1 (methyltransferase 1, tRNA methylguanosine)
- MICALL1 (MICAL like 1)
- MRC1 (mannose receptor C-type 1)
- MRPL12 (mitochondrial ribosomal protein L12)
- MRPS30 (mitochondrial ribosomal protein S30)
- NR2C2AP (nuclear receptor 2C2 associated protein)
- NRAP (nebulin related anchoring protein)
- NTPCR (nucleoside-triphosphatase, cancer-related)
- NUDT1 (nudix hydrolase 1)
- NUP93 (nucleoporin 93)
- ORC6 (origin recognition complex subunit 6)
- PAFAH1B3 (platelet activating factor acetylhydrolase 1b catalytic subunit 3)
- PCED1B (PC-esterase domain containing 1B)
- PDP2 (pyruvate dehydrogenase phosphatase catalytic subunit 2)
- PDXK (pyridoxal kinase)
- PLIN3 (perilipin 3)
- PPP1R35 (protein phosphatase 1 regulatory subunit 35)
- PPP3R1 (protein phosphatase 3 regulatory subunit B, alpha)
- PRKN (parkin RBR E3 ubiquitin protein ligase)
- PRM2 (protamine 2)
- PTGER4 (prostaglandin E receptor 4)
- PYGB (glycogen phosphorylase B)
- QPCTL (glutaminyl-peptide cyclotransferase like)
- RAB11FIP1 (RAB11 family interacting protein 1)
- RBM23 (RNA binding motif protein 23)
- RMC1 (regulator of MON1-CCZ1)
- RPAP3 (RNA polymerase II associated protein 3)
- RRN3 (RRN3 homolog, RNA polymerase I transcription factor)
- SASH1 (SAM and SH3 domain containing 1)
- SEPHS1 (selenophosphate synthetase 1)
- SERPINA3-2 (alpha-1-antichymotrypsin 2)
- SFXN5 (sideroflexin 5)
- SIRT7 (sirtuin 7)
- SLC35B2 (solute carrier family 35 member B2)
- SMCP (sperm mitochondria associated cysteine rich protein)
- SPATA3 (spermatogenesis associated 3)
- STX18 (syntaxin 18)
- TBK1 (TANK binding kinase 1)
- TCFL5 (transcription factor like 5)
- TGM3 (transglutaminase 3)
- TMEM234 (transmembrane protein 234)
- TRIB1 (tribbles pseudokinase 1)
- TRIM41 (tripartite motif containing 41)
- TSFM (Ts translation elongation factor, mitochondrial)
- TTLL5 (tubulin tyrosine ligase like 5)
- UPF2 (UPF2 regulator of nonsense mediated mRNA decay)
- ZNF684 (zinc finger protein 684)

Genes annotated directly: confidence 0, Aarhus; Array; 1 more (309):
A0A5G2QIM0_PIG, AAAS, ABCA3, ABHD18, ABL2, ACER2, ACKR5, ACVR1B, ACVR2A, ADAMTS2, ADAP1, ADARB1, ADRA1A, ADRA2B, AFG2B, AMDHD1, AMIGO1, ANGPTL7, ANKS3, APH1B, ARHGAP11A, ARHGAP20, ARHGEF39, ARHGEF7, ATRIP,
B3GNT5, BAIAP2, BCDIN3D, BLM, BRAT1, BTBD19, BTNL9, CACNA1E, CACNB3, CAPRIN2, CARS2, CBFA2T3, CCDC102A, CCDC125, CCDC14, CCDC15, CCDC191, CCR9, CD248, CD274, CDC25A, CDC6, CDCP1, CDKN3, CEP128,
CEP131, CEP135, CEP290, CEP55, CHDH, CHRNB1, CLEC11A, CLIP4, CNKSR3, COL8A1, COX18, CTTNBP2, CYP2J34, DACH1, DARS2, DDAH1, DDX31, DGAT1, DGKE, DHCR7, DLL4, DMXL2, DNAAF2, DNAJA4, DNAJC16,
DNAL1, DSN1, DSTYK, DUSP4, EFCAB7, EFS, ELAC1, EPDR1, EPHB4, ERCC6, EXD2, EXD3, EXOSC3, F5, FAM110B, FAM171B, FAM174B, FAM234B, FANCD2, FANCI, FASLG, FBXO39, FBXO4, FGD5, FITM2,
GALNT18, GALNT3, GAREM1, GDPD5, GFAP, GK5, GNAZ, GNB1L, GPAT3, GPD1, GPR15, GPR37, GPR68, GRIP1, GRM7, GSS, GSTCD, GULP1, HELQ, HEY2, HHIPL1, HJURP, HLF, HTR7, HTRA3,
I3LM43_PIG, IFFO2, IFT122, IKBIP, IL15RA, ILKAP, INSYN2A, ITFG2, ITPR3, KBTBD3, KBTBD7, KCTD1, KDM6B, KIF23, KIF2C, KIF3C, KIFC1, KPNA5, LIN7B, LOC100510975, LOC100736569, LOC102167001, LRP12, LRP2, LRP8,
LRRC1, LSM11, MAGI1, MAP3K12, MATN2, MDFI, MEIS3, MELK, MEOX2, METAP1D, MICALL2, MIGA1, MMAB, MMP23, MPP7, MR1, MRM3, MTUS1, MYO6, MYPOP, NAPB, NARS2, NCAPG, NCKIPSD, NDC1,
NECTIN3, NEURL1B, NEURL4, NFE2, NIM1K, NLRP3, NPAS2, NPTX1, NPW, NR2E1, NR4A2, NRXN2, OSGEPL1, P2RY6, PACC1, PALS2, PAQR6, PARD6G, PARS2, PCDH1, PCGF1, PCGF6, PEX11A, PFKFB2, PGM2L1,
PGM3, PHLDA2, PHTF1, PLCXD3, PLD2, PLEKHH2, PLK4, PM20D2, POLL, POMT2, POU6F1, PPIP5K1, PRDM15, PRICKLE2, PRKDC, PROX1, PRTFDC1, PTPRG, RAB3IP, RAD51, RAD51AP1, RCCD1, RECQL5, ROR2, RSAD1,
SAXO6, SCUBE1, SEC61A2, SGO1, SGO2, SH3D19, SH3RF1, SHPK, SHPRH, SHROOM3, SIRT5, SKA3, SLC18A1, SLC19A1, SLC22A23, SLC22A3, SLC35D1, SLC35F2, SLX4, SMO, SOAT1, SPRTN, SRD5A1, SRRD, STC2,
SUN1, SYNE2, TBC1D2, TCEANC2, TCF23, TCTN3, TGFA, THAP9, THNSL2, TIAM1, TJAP1, TJP2, TM4SF18, TMCC2, TMEM107, TMEM120B, TMEM201, TMEM67, TNFSF11, TOM1L1, TRAIP, TRIM66, TRPC3, TSSK4, TTBK2,
TTC5, TTC7A, TTK, TTLL3, TTR, TUBB2B, TXLNB, TYW5, UNKL, URB2, UTP20, VANGL1, VAT1L, VXN, WDHD1, WDR62, ZBTB37, ZC3H12C, ZFYVE9, ZMAT3, ZNF18, ZNF23, ZNF235, ZNF26, ZNF287,
ZNF423, ZNF438, ZNF572, ZNF613, ZNF662, ZNF792, ZSCAN12, ZSCAN26, ZWILCH

Genes annotated directly: confidence 1, Array; FAANG (121):
A0A287AZS3_PIG, ACBD3, AGAP2, AGPAT3, AHCYL1, AKAP10, AKAP7, AKTIP, ALKBH5, ANAPC2, ANAPC4, ANKLE2, ANP32E, ARHGAP17, ATG5, ATPAF2, AVEN, B4GALNT1, BAG5, C1QTNF1, C2CD5, CCDC127, CD276, CDK20, CEP20,
CEP95, CIAO2B, CIC, CLEC4F, CMBL, COCH, COG4, CSF3R, CWC25, DACT1, DDX47, DMPK, DPP9, DUSP16, DYNC1LI2, EDDM3B, EEF1AKMT3, EEFSEC, ELP3, ENTPD6, ETS2, FCRLA, FOXJ3, GFUS, GNL2,
GPR107, GSPT1, H2AC20, HMGXB4, HPS1, HUS1, IFNAR2, IKBKE, ISG15, KANSL3, KDM4A, LANCL2, LOC110255326, LZIC, MARF1, MAU2, MET, MNAT1, NAPG, NASP, NICN1, NKD1, OGFOD1, PCGF2, PDCD11,
PGS1, PIP4K2B, PLK1, PLOD3, POU2AF1, PPP4R2, PRELID3B, PRMT5, PRPF6, PSKH1, PTGES, RAD18, RASSF4, RBM14, RBM22, RBM4B, RHBDD2, RNASEH2B, RNF115, RPA3, RRM2, SGF29, SNX20, SOCS3, SSBP4,
STK40, SUSD3, TAOK2, THOC1, TMEM135, TNRC6C, TRADD, TRAF3IP3, TRDMT1, TTC33, TYMS, UBXN7, UFM1, USP1, USP32, VAPA, VPS35L, WWP2, ZCCHC24, ZMYM2, ZNF436

Genes annotated directly: confidence 0, Aarhus | confidence 1, Array; FAANG (141):
ACSS3, AHI1, ALPK1, ANAPC10, ANKRD13C, AP5S1, ASB7, ASF1A, ASTE1, ATG2B, ATP23, ATXN7L1, BCL6B, BDH2, BNIP2, C8orf37, CAVIN2, CBFA2T2, CCDC149, CD180, CD226, CDC42EP3, CDK7, CDKN2A, CEP164,
CH25H, CPEB2, CTNS, CTSO, DCLRE1A, DDHD1, DENND1B, DHX37, DMTF1, DOCK5, DOP1A, DPCD, DPP4, DTNA, F1S0K0_PIG, FAM13A, FAM185A, FAR2, FBXL4, FLT3, GAB1, GATA3, GLB1L, GTPBP4, GYPC,
GZMB, HERC4, HIVEP1, HLA-DOB, HSPBAP1, IL17B, IL1A, IQCE, LAX1, LCORL, LOC100511639, LOC100523310, LOC100525350, LOC106506400, LRR1, MAPKBP1, MCM8, MCOLN2, MECOM, MEGF9, MMUT, MPHOSPH9, MPPED2, MRPL19, MTO1,
NAA35, NAGA, NCKAP5L, NIF3L1, NPC1, NR2C1, NT5DC2, NUP42, PAFAH2, PARD3B, PARL, PARP11, PEMT, PEX1, PLEKHA1, POLR1H, POT1, PREX2, PRKCQ, PRRX2, PTPN4, RALGPS2, RBM48, RHNO1, RHOT1,
RIPOR1, RNLS, RPP40, RUFY2, SARM1, SEC22A, SFXN4, SHQ1, SHTN1, SLC26A6, SLC38A6, SMAD9, SOX17, SP4, STK3, SZT2, TARBP1, TBCK, TEK, TGDS, TINF2, TIPIN, TMEM184B, TMEM192, TMEM231,
TMEM254, TMEM63B, TRIT1, TRMT10B, UCHL5, VAC14, VDAC3, VTI1A, WDR47, WWOX, YPEL1, ZBTB44, ZCCHC7, ZDHHC2, ZFPM2, ZNF280B

Genes annotated directly: confidence 1, Aarhus | confidence 0, FAANG (129):
- A0A5G2QNQ5_PIG
- A0A5G2QXZ6_PIG
- ACTR5 (actin related protein 5)
- AICDA (activation induced cytidine deaminase)
- AIMP2 (aminoacyl tRNA synthetase complex interacting multifunctional protein 2)
- AMOTL2 (angiomotin like 2)
- ARL5B (ADP ribosylation factor like GTPase 5B)
- ATM (ATM serine/threonine kinase)
- ATP6V0A1 (ATPase H+ transporting V0 subunit a1)
- B3GALT6 (beta-1,3-galactosyltransferase 6)
- BLK (BLK proto-oncogene, Src family tyrosine kinase)
- BRF2 (BRF2 RNA polymerase III transcription initiation factor subunit)
- C1H15orf61 (chromosome 1 C15orf61 homolog)
- C4BPA (complement component 4 binding protein alpha)
- CA8 (carbonic anhydrase 8)
- CCDC86 (coiled-coil domain containing 86)
- CCDC91 (coiled-coil domain containing 91)
- CDT1 (chromatin licensing and DNA replication factor 1)
- CDYL2 (chromodomain Y like 2)
- CEACAM19 (CEA cell adhesion molecule 19)
- CENPU (centromere protein U)
- CHST1 (carbohydrate sulfotransferase 1)
- CRABP1 (cellular retinoic acid binding protein 1)
- CTPS1 (CTP synthase 1)
- DCBLD2 (discoidin, CUB and LCCL domain containing 2)
- DDB2 (damage specific DNA binding protein 2)
- DPH6 (diphthamine biosynthesis 6)
- EFEMP1 (EGF containing fibulin extracellular matrix protein 1)
- EMC7 (ER membrane protein complex subunit 7)
- ENC1 (ectodermal-neural cortex 1)
- ENPP6 (ectonucleotide pyrophosphatase/phosphodiesterase 6)
- EPHB6 (EPH receptor B6)
- EPM2AIP1 (EPM2A interacting protein 1)
- ESAM (endothelial cell adhesion molecule)
- EVC (EvC ciliary complex subunit 1)
- F1RY71_PIG
- FAM151B (family with sequence similarity 151 member B)
- FAM20C (FAM20C golgi associated secretory pathway kinase)
- FCER2 (Fc epsilon receptor II)
- FKRP (fukutin related protein)
- GJC1 (gap junction protein gamma 1)
- GZF1 (GDNF inducible zinc finger protein 1)
- HAGHL (hydroxyacylglutathione hydrolase like)
- HEY1 (hes related family bHLH transcription factor with YRPW motif 1)
- HLX (H2.0 like homeobox)
- HYAL3 (hyaluronidase 3)
- I3LEF0_PIG
- ICE1-2
- ICOS (inducible T cell costimulator)
- IGFBPL1 (insulin like growth factor binding protein like 1)
- INCENP (inner centromere protein)
- KIF13A (kinesin family member 13A)
- KIF20A (kinesin family member 20A)
- KLHL26 (kelch like family member 26)
- KLHL8 (kelch like family member 8)
- KMT5B (lysine methyltransferase 5B)
- LENG9 (leukocyte receptor cluster member 9)
- LNX1 (ligand of numb-protein X 1)
- LOC100156074 (T-lymphocyte surface antigen Ly-9)
- LOC100516085 (uncharacterized LOC100516085)
- LOC100520117 (zinc finger protein 282)
- LOC100738508 (thioredoxin-like protein 4B)
- LOC110255267 (paired immunoglobulin-like type 2 receptor alpha)
- LRRC14 (leucine rich repeat containing 14)
- LRRC75A (leucine rich repeat containing 75A)
- LSM14B (LSM family member 14B)
- LTB4R (leukotriene B4 receptor)
- LYRM7 (LYR motif containing 7)
- MAP1A (microtubule associated protein 1A)
- MAP3K4 (mitogen-activated protein kinase kinase kinase 4)
- MAPK8IP3 (mitogen-activated protein kinase 8 interacting protein 3)
- MASP2 (MBL associated serine protease 2)
- MT3 (metallothionein 3)
- MYH7 (myosin heavy chain 7)
- NFATC4 (nuclear factor of activated T cells 4)
- NFIX (nuclear factor I X)
- NICOL1 (NELL2 interacting cell ontogeny regulator 1)
- NKX3-2 (NK3 homeobox 2)
- NOP9 (NOP9 nucleolar protein)
- NUP37 (nucleoporin 37)
- PADI2 (peptidyl arginine deiminase 2)
- PARD3 (par-3 family cell polarity regulator)
- PCTPA (phosphatidylcholine transfer protein A)
- PDGFB (platelet derived growth factor subunit B)
- PELI1 (pellino E3 ubiquitin protein ligase 1)
- PHF13 (PHD finger protein 13)
- PIGF (phosphatidylinositol glycan anchor biosynthesis class F)
- PIP5K1C (phosphatidylinositol-4-phosphate 5-kinase type 1 gamma)
- PSPH (phosphoserine phosphatase)
- PTGER1 (prostaglandin E receptor 1)
- PTGER2 (prostaglandin E receptor 2)
- PXYLP1 (2-phosphoxylose phosphatase 1)
- PYY (peptide YY)
- RAD1 (RAD1 checkpoint DNA exonuclease)
- RBBP8 (RB binding protein 8, endonuclease)
- RHEX (regulator of hemoglobinization and erythroid cell expansion)
- RWDD3 (RWD domain containing 3)
- SCAMP1 (secretory carrier membrane protein 1)
- SELENOI (selenoprotein I)
- SERINC5 (serine incorporator 5)
- SLAMF8 (SLAM family member 8)
- SLC2A6 (solute carrier family 2 member 6)
- SMAD5 (SMAD family member 5)
- SMCO3 (single-pass membrane protein with coiled-coil domains 3)
- SMIM13 (small integral membrane protein 13)
- SNTA1 (syntrophin alpha 1)
- SPIRE1 (spire type actin nucleation factor 1)
- TCF19 (transcription factor 19)
- TEX30 (testis expressed 30)
- TLE1 (TLE family member 1, transcriptional corepressor)
- TMED1 (transmembrane p24 trafficking protein 1)
- TMEM163 (transmembrane protein 163)
- TMEM38A (transmembrane protein 38A)
- TMEM59L (transmembrane protein 59 like)
- TMEM61 (transmembrane protein 61)
- TPBG (trophoblast glycoprotein)
- TRBV27
- TRIM32 (tripartite motif containing 32)
- TRIM45 (tripartite motif containing 45)

Term: spleen
A highly vascular ductless organ that is located in the left abdominal region near the stomach or intestine of most vertebrates and is concerned with final destruction of red blood cells, filtration and storage of blood, and production of lymphocytes.
Identifier: BTO:0001281
Parent terms: is a lymphoid tissue; is a viscus; part of immune system
